Set: ATPase binding (GO:0051117)
Species: Danio rerio
Database: FishEnrichr library GO Molecular Function 2018
Set type: genes annotated to a Gene Ontology molecular function

Genes (9):
- tcirg1b (T cell immune regulator 1, ATPase H+ transporting V0 subunit a3b)
- tcirg1a (T cell immune regulator 1, ATPase H+ transporting V0 subunit a3a)
- atp5if1b (ATP synthase inhibitory factor subunit 1b)
- atp6v0a1a (ATPase H+ transporting V0 subunit a1a)
- atp6v0a1b (ATPase H+ transporting V0 subunit a1b)
- atp6v0a2a (ATPase H+ transporting V0 subunit a2a)
- atp5if1a (ATP synthase inhibitory factor subunit 1a)
- si:ch73-173p19
- atp6v0a2b (ATPase H+ transporting V0 subunit a2b)
